GO term: presynaptic endocytosis
Species: Macaca mulatta
Database: Gene Ontology annotations
Description: A vesicle-mediated transport process in which the presynapse take up external materials or membrane constituents by the invagination of a small region of the plasma membrane to form a new membrane-bounded vesicle.
Identifier: GO:0140238
Parent terms: is a endocytosis; is a establishment of localization in cell
Child terms with annotated genes: synaptic vesicle endocytosis (37)
Aspect: biological process
Evidence codes: IEA electronic annotation

Genes annotated directly (1):
- CALM3 (calmodulin 3): involved in, IEA

Further genes annotated to more specific terms (37):
- ITSN1 (intersectin 1)
- EPHX4 (epoxide hydrolase 4)
- FCHO2 (FCH and mu domain containing endocytic adaptor 2)
- DNM2 (dynamin 2)
- DNM3 (dynamin 3)
- SYNJ2 (synaptojanin 2)
- AP2M1 (adaptor related protein complex 2 subunit mu 1)
- CANX (calnexin)
- MX1 (MX dynamin like GTPase 1)
- PACSIN1 (protein kinase C and casein kinase substrate in neurons 1)
- ITSN2 (intersectin 2)
- VAMP2 (vesicle associated membrane protein 2)
- PIK3C3 (phosphatidylinositol 3-kinase catalytic subunit type 3)
- AP3B2 (adaptor related protein complex 3 subunit beta 2)
- AP2B1 (adaptor related protein complex 2 subunit beta 1)
- SH3GL1 (SH3 domain containing GRB2 like 1, endophilin A2)
- AMPH (amphiphysin)
- NLGN3 (neuroligin 3)
- AP3M2 (adaptor related protein complex 3 subunit mu 2)
- A0A1D5QGH4
- SNCA (synuclein alpha)
- CAPN2 (calpain 2)
- SH3GL2 (SH3 domain containing GRB2 like 2, endophilin A1)
- MX2 (MX dynamin like GTPase 2)
- EPS15L1 (epidermal growth factor receptor pathway substrate 15 like 1)
- AP2A1 (adaptor related protein complex 2 subunit alpha 1)
- OPHN1 (oligophrenin 1)
- SNCB (synuclein beta)
- BLTP1 (bridge-like lipid transfer protein family member 1)
- DNAJC6 (DnaJ heat shock protein family (Hsp40) member C6)
- DNM1 (dynamin 1)
- AP2A2 (adaptor related protein complex 2 subunit alpha 2)
- STX1A (syntaxin 1A)
- SYNJ1 (synaptojanin 1)
- DIAPH1 (diaphanous related formin 1)
- STON2 (stonin 2)
- SNCG (synuclein gamma)
